Gene set: ELK3
Species: Homo sapiens
Database: Harmonizome dataset Pathway Commons Protein-Protein Interactions
Description: ELK3, ETS-domain protein (SRF accessory protein 2). This gene encodes a member of the ETS-domain transcription factor family and the ternary complex factor (TCF) subfamily. Proteins in this subfamily regulate transcription when recruited by serum response factor to bind to serum response elements. This protein is activated by signal-induced phosphorylation; studies in rodents suggest that it is a transcriptional inhibitor in the absence of Ras, but activates transcription when Ras is present. Alternate splicing results in multiple transcript variants. [provided by RefSeq, Jan 2015] (NCBI Entrez Gene Database, 2004)
Link: http://www.ncbi.nlm.nih.gov/gene/2004
Set type: interacting protein
Association: protein-protein associations from low-throughput or high-throughput protein-protein interaction data
Measurement: association by data aggregation

Genes (22):
CDC37 PIK3R1 APP PIAS1 MAPK1 MAPK7 MAPK15 GRB2 TCF3 ELK4 MAPK3 CTBP1 MAPK9 ID2 UBC MAPK14 MAPK8 MAPK6 SRF TOP1 ELK1 NCK1
